porphyrin-containing compound biosynthetic process
Bos taurus, Gene Ontology annotations

The chemical reactions and pathways resulting in the formation of any member of a large group of derivatives or analogs of porphyrin. Porphyrin consists of a ring of four pyrrole nuclei linked each to the next at their alpha positions through a methine group.

Identifier: GO:0006779
Parent terms: is a porphyrin-containing compound metabolic process; is a tetrapyrrole biosynthetic process
Child terms with annotated genes: uroporphyrinogen III biosynthetic process (1); heme biosynthetic process (16)
Aspect: biological process
Evidence codes: IBA biological aspect of ancestor; IEA electronic annotation

Genes annotated directly (1):
- RSAD1 (radical S-adenosyl methionine domain containing 1): involved in, IEA; IBA

Genes annotated directly: involved in, IEA (4):
CPOX, HMBS, PPOX, UROD

Further genes annotated to more specific terms (12):
- ABCB10 (ATP binding cassette subfamily B member 10)
- ALAD (aminolevulinate dehydratase)
- ALAS1 (5'-aminolevulinate synthase 1)
- ALAS2 (5'-aminolevulinate synthase 2)
- ATP5IF1 (ATP synthase inhibitory factor subunit 1)
- COX10 (cytochrome c oxidase assembly factor heme A:farnesyltransferase COX10)
- COX15 (cytochrome c oxidase assembly homolog COX15)
- FECH (ferrochelatase)
- FLVCR1 (FLVCR choline and heme transporter 1)
- PGRMC1 (progesterone receptor membrane component 1)
- TMEM14C (transmembrane protein 14C)
- UROS (uroporphyrinogen III synthase)
